TEAD2 (human)
Homo sapiens, Enrichr library TRANSFAC and JASPAR PWMs

Set type: genes with a predicted binding motif of a transcription factor near the promoter
Resource: http://jaspar.genereg.net/html/DOWNLOAD/

Genes (1486):
MARCHF10, SEPTIN10, SEPTIN11, SEPTIN3, A1BG, AAMDC, AANAT, AARSD1, ABCA2, ABCD1, ABCD3, ABHD14A, ABHD14B, ABL2, ABTB1, ACADVL, ACD, ACHE, ACIN1, ACTB, ACTL9, ACTMAP, ACTR1A, ACTR6, ACVR1,
ACVR1B, ADAM17, ADAM22, ADAM8, ADAMTSL5, ADCY3, ADCY4, ADGRG5, ADGRG6, ADNP2, ADRA1B, ADRA1D, ADRA2A, ADRB1, ADSS1, AEBP1, AFF1, AGK, AGO1, AHCTF1, AHNAK2, AIRE, AKAP19, AKAP5, AKIP1,
ALDH1A2, ALDH3B1, ALG10, ALOX5, ALX3, AMH, AMPD2, ANGPTL4, ANKDD1A, ANKK1, ANKRD10, ANKRD13B, ANKRD2, ANKS1B, ANKS3, ANO5, ANXA2, AP1S3, AP3M2, APC2, APCDD1, APLP2, APOLD1, AQP12B, ARAP3,
ARG2, ARHGAP23, ARHGAP8, ARHGDIA, ARHGEF17, ARHGEF19, ARHGEF4, ARID3A, ARL15, ARL6IP6, ARPP21, ARSA, ASAP2, ASB10, ASCL1, ASCL2, ASMTL, ASPDH, ASPHD2, ASTN2, ATE1, ATG101, ATP11A, ATP13A1, ATP2A1,
ATP2B2, ATP2C1, ATP5ME, ATP5PF, ATP6V0A2, ATRNL1, ATXN7L3, AURKA, AUTS2, AVL9, AVPR2, AXIN1, B3GAT1, B4GALNT4, B4GALT2, B9D2, BACH1, BAIAP2, BARHL2, BCAP29, BCAP31, BCAR1, BCAT2, BCL2, BCL2L11,
BCOR, BDNF, BET1L, BGLAP, BICD1, BMP7, BMP8A, BNIP3, BPIFB2, BRAF, BSG, BTF3L4, BTG3, C11orf24, C11ORF48, C11orf87, C19orf12, C1orf94, C1QA, C1QC, C1QTNF1, C2, C8orf58, C9orf43, C9orf78,
C9orf85, CABP1, CACHD1, CACNA1C, CACNA1G, CACNA2D3, CACNB4, CACNG2, CACNG6, CADM4, CALM1, CAMK1D, CAMK2B, CAMK2N1, CAMK2N2, CAMKK1, CAMTA1, CAPN5, CAPZA1, CARD14, CARD9, CARHSP1, CARMIL3, CASKIN2, CASP7,
CATSPERD, CAV2, CBARP, CBFA2T3, CBX3, CBX6, CCDC120, CCDC124, CCDC136, CCDC42, CCDC50, CCDC62, CCDC78, CCK, CCNB2, CCNDBP1, CCNE1, CCNF, CCNJL, CCS, CCT4, CCT5, CD37, CD58, CD63,
CD9, CDC25B, CDC37, CDC42BPB, CDCA3, CDH11, CDH23, CDHR5, CDK16, CDK5R1, CDKL2, CDKL5, CDKN2A, CDKN2D, CDV3, CELF2, CELF4, CELF6, CEP192, CEP295, CERS1, CERS4, CES3, CES5A, CFAP184,
CFAP52, CFAP65, CFL2, CHCHD10, CHCHD7, CHDH, CHKA, CHMP2A, CHRND, CIAO3, CIC, CISD1, CISH, CITED2, CKM, CKS1B, CKS2, CLASRP, CLCF1, CLEC16A, CLIC3, CLMB, CLOCK, CLPSL2, CMTM2,
CNDP2, CNFN, CNIH2, CNKSR2, CNOT6, CNOT6L, CNRIP1, CNTFR, COCH, COG3, COL2A1, COL4A2, COL4A5, COL6A2, COL8A2, COL9A2, COMMD4, COMT, COPS9, CORO1A, CORO1C, CPA1, CPLX1, CPLX3, CPNE1,
CPT1B, CPTP, CPXM1, CRABP2, CRAT, CRB2, CREBRF, CRELD2, CRIP1, CRIP2, CRTAC1, CRTC2, CSAG1, CSNK1E, CSNK1G2, CSRNP1, CSRP1, CTBP2, CTDSPL, CTNNA1, CTNNB1, CTRB2, CTSD, CTTN, CUL1,
CUX1, CXCR5, CXorf49, CXorf49B, CYP2W1, CYP51A1, CYS1, DAB2IP, DAGLA, DAPK3, DAZAP1, DBN1, DBNDD1, DCPH1, DCTN4, DCUN1D1, DDR1, DDX25, DDX6, DEK, DENND2B, DGKD, DHCR7, DIO3, DIS3L,
DLC1, DLEC1, DLG4, DLL1, DLX3, DMTN, DNAAF1, DNAAF9, DNAJA4, DNAJB5, DNAJB7, DNAJC22, DNASE1L1, DNER, DOCK10, DOK7, DORIP1, DPEP1, DPH6, DPP10, DPP6, DPY19L2, DRAM2, DRC11, DRC3,
DTNA, DTWD2, DUSP4, DUT, DYNC1H1, ECHDC3, ECI2, ECM1, EEF1A2, EEF1D, EGFR, EGLN2, EGR3, EIF3B, EIF4G1, ELAVL2, ELF4, ELK3, ELMO1, ELN, ELOVL1, ELOVL2, EMID1, EML4, EML6,
ENAH, ENO3, ENTPD1, EOLA2, EPHB2, EPHB4, EPHX4, EPS15L1, ERBB4, ERCC1, ERGIC1, ERO1B, ESRRG, EWSR1, EXD2, EZH2, EZR, F2RL3, F7, FAAH, FAAP100, FAAP20, FAHD2B, FAM110A, FAM120A,
FAM178B, FAM20A, FAM20C, FAM3B, FAM78A, FANCB, FARS2, FASTKD1, FBLIM1, FBLN2, FBN2, FBP1, FBXL13, FBXL14, FBXL4, FBXL5, FBXL6, FBXO11, FBXO3, FCHO2, FCHSD2, FCN3, FGF8, FGFRL1, FHL1,
FHL2, FHOD1, FHOD3, FIBCD1, FIGN, FIGNL1, FKBP10, FLNA, FLOT1, FLVCR2, FLYWCH2, FMNL3, FN3KRP, FOS, FOXA2, FOXB1, FOXF2, FOXK1, FOXN4, FOXO4, FPGS, FRZB, FSD1, FSD1L, FSTL3,
FTL, FXYD2, FXYD3, FZD10, FZD2, FZD7, GABARAP, GABPA, GABRA2, GABRD, GAL3ST3, GALNT9, GAS2, GAS7, GATA3, GATM, GCKR, GCNT7, GCOM1, GDF1, GDF6, GDNF, GGA1, GGA3, GJB1,
GJB3, GJB6, GJC1, GLCCI1, GLDC, GLI3, GMIP, GNA11, GNB1, GOLGA7B, GP5, GPAT3, GPATCH8, GPBAR1, GPBP1, GPC1, GPIHBP1, GPR135, GPR146, GPR161, GPR20, GPR26, GPRASP2, GPRIN2, GPSM1,
GRB7, GREB1L, GREM1, GRIK3, GRK3, GSG1L, GTF2IRD1, GTF3C5, GUCA1B, GUCA2A, GUCY1A2, H1-0, H3-3A, HAGHL, HAPSTR1, HAS3, HASPIN, HBA1, HCRTR1, HDAC7, HDGFL3, HEATR6, HELZ2, HES4, HES6,
HES7, HGFAC, HIP1R, HIVEP1, HMGA1, HMGB2, HNRNPA2B1, HNRNPF, HNRNPL, HOMER1, HOMER3, HOOK1, HOXA7, HOXB7, HOXC6, HOXD1, HPCAL1, HRC, HS1BP3, HS3ST4, HSD17B2, HSF1, HSPA1A, HSPA1L, HSPB7,
HSPBAP1, HSPBP1, HSPE1, HSPE1-MOBKL3, HTR2A, HTT, ID2, IFI27L2, IFRD1, IFT38, IGF2BP1, IGSF3, IGSF8, IL11, IL1RN, IMMP2L, IMPA2, IMPDH1, INCA1, ING1, ING2, INHA, INPP5A, INPP5D, INS,
IP6K2, IPMK, IQCE, IQSEC1, IQSEC2, IRAK1, IRF2, IRF2BP2, IRF7, IRS1, ITGB2, ITPK1, ITPKA, JADE2, JARID2, JDP2, JKAMP, JOSD2, JPH3, JPH4, JPT2, JUN, KALRN, KANK2, KANSL1,
KAT6A, KAT8, KBTBD8, KCMF1, KCNAB1, KCNAB2, KCNIP2, KCNIP4, KCNJ10, KCNJ3, KCNK10, KCNK17, KCNK3, KCNK9, KCNN3, KCNQ1, KCNT1, KCP, KCTD1, KCTD11, KCTD13, KCTD15, KCTD19, KDM3B, KDM6B,
KHDRBS3, KIAA0040, KIAA1549, KIDINS220, KIF1A, KIF1B, KIF5B, KIF9, KIRREL2, KLF10, KLF12, KLF16, KLF3, KLHL10, KLHL29, KLHL32, KLK11, KLK5, KLK6, KLK8, KMT2C, KMT5B, KNDC1, KPNA1, KRTAP10-4,
KRTAP11-1, LACTB2, LAMB3, LARGE1, LBX2, LCMT1, LCN10, LCN15, LCORL, LDLRAD4, LDOC1, LEMD3, LGALS1, LHX3, LHX9, LIM2, LIMK1, LIN54, LINC03040, LLGL2, LMNA, LMNTD2, LMX1A, LOC100127983, LOC388630,
LOC390940, LOC402160, LOC402778, LOC645277, LPIN1, LPXN, LRATD2, LRBA, LRCH4, LRFN4, LRP2, LRP5, LRPAP1, LRRC24, LRRC27, LRRC4B, LRRC61, LRRC8B, LRRC8D, LRRFIP1, LRTM2, LTAP1, LTBP3, LY6H, LYPD5,
LYPD6, LYRM1, LYSMD2, MAB21L4, MACF1, MAD2L1BP, MAFB, MAGED4, MAGED4B, MAGEL2, MAGI3, MAL, MAN1A2, MAP3K10, MAPK11, MAPKAPK2, MARCKSL1, MARCO, MARVELD1, MAST4, MAT1A, MAT2A, MAZ, MBD5, MBOAT7,
MCM7, MCRIP2, MDK, MECOM, MED14, MED19, MED29, MEF2A, MEMO1, METRN, METRNL, METTL5, MFAP4, MFSD11, MFSD6, MGAT3, MGC87042, MGME1, MIDN, MIER3, MIR1-1HG, MIS12, MLLT3, MLLT6, MMP2,
MOB3B, MOB4, MORC4, MORN4, MOSPD2, MPDU1, MPI, MPP3, MPPE1, MPPED1, MRFAP1, MRNIP, MROH6, MRPL15, MRPL23, MRPL28, MRPS2, MRPS23, MRPS26, MS4A12, MSANTD1, MSI2, MSL1, MSL2, MTA1,
MTCL3, MTERF3, MTF2, MTFR1L, MTRR, MTURN, MVB12B, MVD, MXD3, MYADM, MYB, MYC, MYEF2, MYF6, MYH11, MYH14, MYL10, MYL5, MYL9, MYO15A, MYO1C, MYO1G, MYRF, MZT2A, NAA50,
NAA60, NABP1, NANOS3, NAV2, NBL1, NCOA7, NDRG2, NDRG4, NDUFA11, NDUFS6, NECAB1, NECTIN1, NECTIN2, NEFH, NEK6, NEO1, NEURL1, NFAM1, NFATC1, NFE2L2, NFIL3, NFKBIZ, NFX1, NIN, NIPSNAP2,
NKAIN3, NKX2-8, NKX6-2, NLGN4X, NMD3, NMI, NMT1, NOG, NOTCH3, NOVA2, NOX5, NPAS3, NR2F2, NR2F6, NR3C1, NR4A1, NR4A3, NRDE2, NRG1, NRIP3, NRN1, NRXN2, NSD3, NT5DC2, NTF4,
NTN4, NTN5, NTRK3, NUDT22, NUDT4, NXNL1, NXNL2, NXT1, OBSCN, OCLM, OCSTAMP, OGFR, OGT, OLIG1, OPCML, OPLAH, OPRL1, ORAI3, ORC4, OTOF, OTUB2, P4HA2, PABPC1L2A, PABPC1L2B, PABPN1L,
PACSIN1, PADI1, PAK6-AS1, PALD1, PANK1, PANK2, PARP10, PASD1, PBX2, PCBP4, PCDH10, PCDH7, PCDHAC1, PCNA, PCSK4, PDCD1, PDCD11, PDCD6, PDE1C, PDE2A, PDE3A, PDE4A, PDE4DIP, PDE5A, PDE9A,
PDP1, PDXK, PEMT, PENK, PER3, PFKFB3, PFN1, PGM3, PHETA2, PHF10, PHF13, PHF7, PHKG1, PHOSPHO2, PHOSPHO2-KLHL23, PHOX2A, PHYHD1, PIAS3, PIGO, PIGQ, PIGZ, PIK3CA, PILRB, PIM3, PIP4K2A,
PKP2, PKP3, PLA2G15, PLAAT3, PLAGL1, PLCB1, PLCG2, PLCL2, PLCXD1, PLEC, PLEKHA4, PLEKHG4, PLEKHG5, PLPPR3, PLXDC1, PMF1, PMF1-BGLAP, PNLIPRP3, PNMA1, PNMA2, PNMT, PNPLA3, PNPLA5, PODN, PODXL,
POGLUT2, POGLUT3, POLD1, POLR2H, POLR2J2, POLR2L, POTEC, POTED, POU3F4, PPA1, PPARD, PPARGC1B, PPIC, PPP1R13B, PPP1R14B, PPP1R1B, PPP1R26, PPP1R8, PPP1R9A, PPP2R5C, PPP6R1, PRAMEF20, PRDM1, PRDM6, PRDX5,
PREX2, PRIMPOL, PRKAA1, PRKCSH, PRKCZ, PRKDC, PRMT2, PRMT8, PROK2, PRPF31, PRR18, PRR35, PRR5, PRRG3, PRTN3, PSAPL1, PSG9, PSMA7, PSMB10, PSME2, PSTPIP1, PTCH1, PTDSS2, PTGDS, PTGER2,
PTH1R, PTHLH, PTK7, PTPA, PTPN3, PTPRN2, PTPRT, PTPRZ1, PUS3, PXDC1, PXDN, PXT1, QKI, QSER1, RAB17, RAB1A, RAB26, RAB33B, RAB34, RAB3A, RAB42, RAB4B, RAB5C, RAB6B, RAC3,
RAE1, RAI14, RAP1GAP, RARG, RARRES2, RASA1, RASA4, RASAL1, RASGEF1A, RASGEF1C, RASGRF1, RASGRP2, RASL11A, RASSF5, RASSF8, RAVER1, RBFOX3, RBM11, RBM15, RBM24, RCE1, RDH10, RDH8, RELN, RELT,
RERE, RETREG1, RFC5, RFPL2, RFX4, RGS12, RGS19, RGS3, RGS6, RHBDD3, RHEB, RHOBTB2, RIMKLB, RIMS3, RIPOR1, RNASEK, RNF123, RNF157, RNF208, RNF212, RNF213, RNF32, RNH1, ROCK2, ROM1,
RPH3A, RPL10, RPL26, RPL27A, RPP25, RPS13, RPS28, RPUSD1, RPUSD4, RREB1, RRM2B, RSRP1, RTN4, RTN4R, RTRAF, RUBCN, RUBCNL, RUFY4, RUMY1, RUNX1, RUNX1T1, RUNX2, RYR3, S100A14, S100B,
S100PBP, S1PR2, S1PR4, SAA2, SAGE1, SAMD11, SAP130, SBNO2, SCARA3, SCMH1, SCN8A, SCNN1B, SCNN1D, SCRN1, SCRN2, SCUBE1, SCUBE2, SDCCAG8, SEC24B, SEC61B, SECTM1, SEMA3B, SEMA6D, SERPINA7, SERPING1,
SETBP1, SFMBT2, SFTPA2, SGCA, SGCE, SGSH, SH2D3C, SH3BP4, SH3PXD2B, SHANK1, SHANK2, SHC1, SHLD2, SIK1, SIL1, SIM2, SIRPG, SIRT1, SIRT2, SKI, SLC12A2, SLC12A4, SLC13A5, SLC16A8, SLC18A2,
SLC18A3, SLC19A1, SLC1A5, SLC24A1, SLC24A2, SLC25A10, SLC25A14, SLC25A22, SLC25A4, SLC25A51, SLC26A6, SLC26A9, SLC27A5, SLC29A1, SLC29A2, SLC29A4, SLC2A11, SLC2A3, SLC30A3, SLC31A1, SLC34A2, SLC35E2A, SLC35E2B, SLC38A11, SLC38A3,
SLC45A4, SLC48A1, SLC49A4, SLC4A1, SLC4A11, SLC4A2, SLC52A2, SLC67A1, SLC6A11, SLC6A3, SLC6A8, SLC71A2, SLC7A6, SLC7A6OS, SLC9A1, SLC9A7, SLITRK3, SLITRK5, SLK, SMAD2, SMAD7, SMARCA4, SMOC2, SMPD2, SMYD2,
SMYD4, SNRNP200, SNX5, SOCS5, SOCS6, SOCS7, SOHLH1, SORBS1, SORCS3, SOS2, SOST, SOWAHA, SOWAHC, SOX12, SOX15, SOX21, SOX5, SPDYA, SPEM1, SPESP1, SPG21, SPHK2, SPINDOC, SPRED1, SPRN,
SPRTN, SPRY4, SPRYD7, SPSB4, SPTBN1, SPTBN5, SQSTM1, SRC, SRCIN1, SS18L1, SSC5D, SSH3, ST3GAL5, STAG2, STAT6, STEAP2, STEAP3, STIL, STK32C, STRIP1, STRIP2, STUB1, STX12, STX2, SUDS3,
SUFU, SULT1A1, SUN2, SUN5, SUPT3H, SURF2, SYAP1, SYCE1, SYDE1, SYN3, SYNGR1, SYNPR, SYS1, SYT12, SYT7, TAB2, TACC3, TACR1, TAMALIN, TAMM41, TBC1D24, TBC1D8, TBCK, TBX10, TBX3,
TBXA2R, TBXAS1, TC2N, TCAF2, TCEA2, TCF12, TCF3, TCF7, TCP11L1, TDP1, TDRD10, TEAD3, TEDC2, TELO2, TEX2, TGFB1I1, TGFBI, TGFBR1, TGIF2, TGIF2-RAB5IF, TH, THAP8, THEMIS2, THNSL2, THOC2,
THRA, TIMM17A, TIPIN, TIRAP, TLCD1, TLE1, TLE3, TLE5, TM4SF20, TMCC3, TMEFF2, TMEM120A, TMEM121B, TMEM129, TMEM130, TMEM163, TMEM179B, TMEM184B, TMEM198, TMEM200B, TMEM205, TMEM229A, TMEM242, TMEM253, TMEM268,
TMEM40, TMEM50A, TMEM51, TMEM87B, TMEM95, TMIGD2, TMSB10, TMSB4X, TMX1, TNFRSF18, TNFRSF25, TNFRSF6B, TNIP2, TNNI3, TNNT3, TNRC18, TNS2, TOX2, TP53BP2, TP53INP1, TP73, TPI1, TPM1, TPPP3, TPSG1,
TRAF2, TRAF3, TRAK2, TRAPPC2L, TRAPPC6A, TREX1, TRIB2, TRIM13, TRIM32, TRIM35, TRIM39, TRIM52, TRIM71, TRMT2A, TRMT61A, TRPC5, TRPT1, TSEN54, TSHZ3, TSKS, TSLP, TSPAN10, TSPAN17, TSPAN2, TSPAN32,
TSPAN4, TSPAN9, TSPY1, TSPYL2, TSTD2, TTL, TTLL12, TUBA1C, TUBA4A, TUBB, TUBB2B, TVP23A, TXNDC16, TXNDC5, TYMP, TYW3, UBAC1, UBE2G2, UBE2J2, UBE2L6, UBE2V2, UBE2Z, UBL7, UBTD2, UBTF,
UCHL1, UCKL1, UCN2, UCP2, UFSP1, UHRF1, UNG, UNKL, UPB1, UPP1, UQCC5, UQCRH, USH1C, USP20, USP47, UTP4, VAMP7, VANGL2, VEGFB, VEZT, VGF, VGLL4, VMAC, VPS53, VSTM2L,
VSX1, WASHC2C, WDR26, WDR45B, WDSUB1, WNK1, WNT3, WNT4, WNT6, WNT9B, WWC2, XKR7, XKR9, XKRX, XRCC3, YTHDF1, ZBED5, ZBTB18, ZBTB25, ZBTB7A, ZBTB7B, ZBTB9, ZC3H7B, ZCCHC14, ZEB1,
ZFAND2A, ZFP30, ZFP64, ZFP91, ZFR2, ZFTA, ZFTRAF1, ZIC2, ZKSCAN2, ZMYM3, ZMYND11, ZNF253, ZNF274, ZNF326, ZNF333, ZNF34, ZNF345, ZNF362, ZNF385B, ZNF436, ZNF44, ZNF467, ZNF566, ZNF596, ZNF608,
ZNF618, ZNF624, ZNF660, ZNF7, ZNF800, ZNF814, ZNRF3, ZSCAN32, ZXDC, ZYX, ZZEF1
